Organism: Homo sapiens
Source: Enrichr library Rummagene signatures
Set type: gene sets mined from supplementary tables of open-access papers
Resource: https://rummagene.com/

Labelled up (30):
B4GAT1 CCN1 CDH2 COL12A1 COL3A1 COL4A1 COL4A2 COL6A1 CTHRC1 EFEMP1 EXT1 GLO1 GPC1 HTRA1 INHBA LGALS1 LOXL2 MAP1B MATN2 MMP14 MYH9 NRP1 POSTN RPS7 SERPINE2
SERPINF1 SERPINH1 SPOCK1 SPON2 VCAN

Gene set: PMC7377892-aging-12-103384-s003..xlsx-UP-cell differentiation-Gene Name
Study: PMC7377892
